microRNA set: Celf3
Species: Mus musculus
Database: miEAA, miRTarBase mature

microRNAs (5):
- mmu-miR-212-5p
- mmu-miR-432
- mmu-miR-362-3p
- mmu-miR-1843b-5p
- mmu-miR-329-3p
